Cysticercosis
Homo sapiens, DisGeNET, all sources

UMLS: C0010678
Class: Disease or Syndrome

Score below 0.1, mostly text-mined (12):
- TAC1 (tachykinin precursor 1)
- DUT (deoxyuridine triphosphatase)
- GAMT (guanidinoacetate N-methyltransferase)
- OCA2 (OCA2 melanosomal transmembrane protein)
- POLA1 (DNA polymerase alpha 1, catalytic subunit)
- SLC12A3 (solute carrier family 12 member 3)
- SST (somatostatin)
- TLR4 (toll like receptor 4)
- PART1 (prostate androgen-regulated transcript 1)
- GREM1 (gremlin 1, DAN family BMP antagonist)
- SLCO6A1 (solute carrier organic anion transporter family member 6A1)
- GSTK1 (glutathione S-transferase kappa 1)
